DZIP3 (Homo sapiens): relations recorded in curated interaction databases

DZIP3 interacts with AKAP1 (BioGRID) [PMID 34079125]; AKTIP (IntAct/BioGRID) [PMID 19549727]; AP1M1 (IntAct/BioGRID) [PMID 25416956]; ARHGAP32 (IntAct/BioGRID) [PMID 25416956]; ATXN1 (IntAct/BioGRID) [PMID 16713569, 24326307, 32814053]; ATXN2 (BioGRID) [PMID 29395067]; BAG4 (IntAct/BioGRID) [PMID 32296183]; BECN1 (IntAct/BioGRID) [PMID 20562859]; BIRC2 (IntAct/BioGRID) [PMID 22493164]; BIRC3 (IntAct/BioGRID) [PMID 22493164]; BMAL1 (IntAct/BioGRID) [PMID 27173435]; BRCA1 (BioGRID) [PMID 32290274]; CARM1 (BioGRID) [PMID 26505218]; CAVIN1 (IntAct/BioGRID) [PMID 27173435]; CCDC93 (IntAct/BioGRID) [PMID 27173435]; CCHCR1 (IntAct/BioGRID) [PMID 27173435]; CCND1 (BioGRID) [PMID 33067265]; CEP63 (IntAct/BioGRID) [PMID 25416956]; CLOCK (IntAct/BioGRID) [PMID 27173435]; CPEB4 (BioGRID) [PMID 29395067]; DAZ1 (IntAct/BioGRID) [PMID 12511597]; EIPR1 (IntAct/BioGRID) [PMID 27173435]; EPRS1 (BioGRID) [PMID 32460013]; FBXO17 (IntAct/BioGRID) [PMID 32296183]; FUBP3 (BioGRID) [PMID 29395067].
DZIP3 interacts with GIT2 (IntAct/BioGRID) [PMID 27173435]; GOLGA5 (IntAct/BioGRID) [PMID 27173435]; GRIP1 (BioGRID) [PMID 26505218]; GRIPAP1 (IntAct/BioGRID) [PMID 27173435]; GTF2H2C (IntAct/BioGRID) [PMID 25416956]; GTF2H2C_2 (IntAct/BioGRID) [PMID 25416956]; H2AC4 (BioGRID) [PMID 18206970]; H2AC8 (BioGRID) [PMID 18206970]; H2BC21 (BioGRID) [PMID 18206970]; HAUS6 (IntAct/BioGRID) [PMID 27173435]; HDAC1 (BioGRID) [PMID 18206970]; HERC5 (BioGRID) [PMID 35671810]; HMG20A (IntAct/BioGRID) [PMID 27173435]; HNRNPCL2 (BioGRID) [PMID 33961781]; HNRNPF (IntAct/BioGRID) [PMID 25416956, 32296183]; HNRNPH1 (IntAct/BioGRID) [PMID 32296183]; HNRNPUL1 (IntAct/BioGRID) [PMID 25416956, 29892012, 32296183]; HOTAIR (BioGRID) [PMID 24326307]; HOXC8 (IntAct/BioGRID) [PMID 32296183]; KDM1A (IntAct/BioGRID) [PMID 27173435]; KHSRP (BioGRID) [PMID 32460013]; LNX1 (BioGRID) [PMID 29121065]; MATR3 (IntAct/BioGRID) [PMID 30021884]; MAX (IntAct/BioGRID) [PMID 27173435]; MED4 (IntAct/BioGRID) [PMID 25281560, 33961781].
DZIP3 interacts with MEX3B (BioGRID) [PMID 29395067]; MIR20A (BioGRID) [PMID 28431233]; MIR29C (BioGRID) [PMID 28431233]; MOV10 (BioGRID) [PMID 29395067]; MYO6 (BioGRID) [PMID 32460013]; NCKAP5L (IntAct/BioGRID) [PMID 27173435]; NCOR1 (BioGRID) [PMID 18206970]; NDC80 (BioGRID) [PMID 34079125]; NUF2 (IntAct/BioGRID) [PMID 27173435]; NXF1 (BioGRID) [PMID 22658674]; OIP5 (IntAct/BioGRID) [PMID 27173435]; PCGF3 (IntAct/BioGRID) [PMID 22493164]; PHF21A (IntAct/BioGRID) [PMID 27173435]; PHLDB3 (IntAct/BioGRID) [PMID 27173435]; PITX1 (IntAct/BioGRID) [PMID 32296183]; PKN3 (IntAct/BioGRID) [PMID 27173435]; PPP1CA (IntAct/BioGRID) [PMID 19389623]; PRRC2A (BioGRID) [PMID 29395067]; PSMD9 (IntAct/BioGRID) [PMID 27173435]; PUM1 (BioGRID) [PMID 29395067]; R3HDM2 (BioGRID) [PMID 29395067]; RABEP1 (IntAct/BioGRID) [PMID 27173435]; RABGAP1L (IntAct/BioGRID) [PMID 27173435]; RABGEF1 (IntAct/BioGRID) [PMID 27173435]; RAD18 (IntAct/BioGRID) [PMID 22493164].
DZIP3 interacts with RBM4B (IntAct/BioGRID) [PMID 25416956, 29892012]; RBMS1 (BioGRID) [PMID 29395067]; RCOR1 (IntAct/BioGRID) [PMID 27173435]; RNF11 (BioGRID) [PMID 28292929]; RNF181 (BioGRID) [PMID 29511261]; RNF38 (IntAct/BioGRID) [PMID 22493164]; RPRD1A (IntAct/BioGRID) [PMID 27173435]; RUNX1 (BioGRID) [PMID 28536267]; RUNX3 (BioGRID) [PMID 29417297]; SPTAN1 (IntAct/BioGRID) [PMID 30021884]; TDRD3 (BioGRID) [PMID 29395067]; TFPT (IntAct/BioGRID) [PMID 27173435]; THAP11 (IntAct/BioGRID) [PMID 27173435]; TIAL1 (IntAct/BioGRID) [PMID 28514442, 32460013, 33961781]; TNIK (IntAct) [PMID 31413325]; TNRC6A (BioGRID) [PMID 29395067]; TNS2 (IntAct/BioGRID) [PMID 32296183]; TOLLIP (IntAct/BioGRID) [PMID 21903422]; TOM1 (BioGRID) [PMID 32460013]; TOM1L2 (BioGRID) [PMID 32460013]; TP53 (BioGRID) [PMID 27249653]; TRIM21 (IntAct/BioGRID) [PMID 22493164]; TSG101 (IntAct/BioGRID) [PMID 19549727]; TUFT1 (IntAct/BioGRID) [PMID 27173435]; UBE2D1 (IntAct/BioGRID) [PMID 12538761, 19549727].
DZIP3 interacts with UBE2D2 (IntAct/BioGRID) [PMID 18206970, 19549727]; UBE2D3 (IntAct/BioGRID) [PMID 19549727]; UBE2D4 (IntAct/BioGRID) [PMID 19549727]; UBE2E1 (IntAct/BioGRID) [PMID 19549727]; UBE2E2 (IntAct/BioGRID) [PMID 19549727, 21516116, 29892012, 31515488]; UBE2E3 (IntAct/BioGRID) [PMID 19549727]; UBE2H (IntAct/BioGRID) [PMID 19549727]; UBE2I (IntAct/BioGRID) [PMID 19549727]; UBE2K (BioGRID) [PMID 19549727]; UBE2N (IntAct/BioGRID) [PMID 19549727]; UBE2R2 (IntAct/BioGRID) [PMID 19549727]; UBE2U (IntAct/BioGRID) [PMID 19549727]; UBE2V1 (IntAct/BioGRID) [PMID 19549727]; UBE2V2 (IntAct/BioGRID) [PMID 19549727]; UBE2W (IntAct/BioGRID) [PMID 19549727]; UBE2Z (IntAct/BioGRID) [PMID 19549727]; UBR3 (IntAct/BioGRID) [PMID 22493164]; VPS50 (IntAct/BioGRID) [PMID 27173435]; VPS51 (IntAct/BioGRID) [PMID 27173435]; VPS53 (IntAct/BioGRID) [PMID 27173435]; WRNIP1 (BioGRID) [PMID 32460013]; YEATS4 (IntAct/BioGRID) [PMID 27173435]; YTHDF1 (BioGRID) [PMID 29395067]; YTHDF2 (BioGRID) [PMID 29395067]; YTHDF3 (BioGRID) [PMID 29395067].
DZIP3 interacts with ZC3H7A (BioGRID) [PMID 29395067]; ZCCHC10 (IntAct/BioGRID) [PMID 25416956, 29892012, 31515488]; ZMYM2 (BioGRID) [PMID 32460013]; ZNF24 (IntAct/BioGRID) [PMID 25416956, 29892012, 31515488]; ZNF765 (IntAct/BioGRID) [PMID 25416956].